Organism: Homo sapiens
Source: Enrichr library Orphanet Augmented 2021
Set type: genes associated with a disease
Resource: http://www.orphadata.org/

Genes (101):
ABCA6, ADH1B, BLNK, C1QA, C1QB, C1QC, C2, CASP10, CCL14, CCL19, CCL21, CD163, CD180, CD1C, CD209, CD36, CD74, CD84, CD86, CD93, CETP, CFLAR, CIITA, CLEC10A, CLEC1A,
CLEC4G, CLEC7A, CLIC2, CSF2RB, CTSS, CXCL9, CXCR2P1, CYP4F3, DNASE1L3, ENTPD1, FCER1G, FCGR2B, FGD2, FGL2, FGR, FMO5, FOLR2, FPR3, G6PC1, GBP4, GGTA1P, GIMAP4, GIMAP5, GIMAP8, HAAO,
HCK, IGHA1, IGHA2, IGHG1, IGHG2, IGHG3, IGHG4, IGHM, IGKC, IGLC1, IGLC2, IGLC3, IGLL5, IGSF6, IRF8, JAML, JCHAIN, KMO, LILRB1, LILRB2, LILRB4, LILRB5, LY86, MNDA, MPEG1,
MRC1, MS4A1, MS4A4A, MS4A6A, MS4A7, NAPSB, NCF1, NCKAP1L, P2RY13, PECAM1, PLEK, PLVAP, RNASE6, SCIMP, SHE, SIGLEC1, SLAMF7, TLR10, TMEM176A, TNFSF10, TYROBP, UPB1, WDFY4, XAF1, ZG16,
ZNF366

Gene set: Hypocomplementemic urticarial vasculitis ORPHA:36412
